Organism: Homo sapiens
Source: PanelApp Australia gene panels (green: diagnostic grade; amber: borderline; red: low evidence) (part 5 of 6)

Genes on the panel, continued:
- PFKM: red, (biallelic; Glycogen storage disease VII (MIM#232800)) PMID:7550225
- PGM1: green, (biallelic; Congenital disorder of glycosylation, type It, MIM#	614921)
- PGM3: green, (biallelic; Immunodeficiency 23, MIM#	615816)
- PHEX: green, (x-linked; Hypophosphatemic rickets, X-linked dominant, MIM#	307800) PMID:29791829
- PHF6: red, (x-linked; Borjeson-Forssman-Lehmann syndrome, MIM# 301900)
- PHGDH: green, (biallelic; Phosphoglycerate dehydrogenase deficiency, MIM#	601815)
- PHKA1: red, (x-linked; Phosphorylase kinase deficiency)
- PHKA2 (phosphorylase kinase regulatory subunit alpha 2): green, (x-linked; Glycogen storage disease, type IXa1 and a2, MIM# 306000) PMID:30659246
- PHKB (phosphorylase kinase regulatory subunit beta): green, (biallelic; Phosphorylase kinase deficiency of liver and muscle, autosomal recessive 261750; Glycogen storage disease IXb, MONDO:0009868)
- PHKG2 (phosphorylase kinase catalytic subunit gamma 2): green, (biallelic; Glycogen storage disease IXc, MIM# 613027)
- PHOX2A: red, (monoallelic; Fibrosis of extraocular muscles, congenital)
- PHOX2B: red, (monoallelic; Central hypoventilation syndrome, congenital, 1, with or without Hirschsprung disease, MIM# 209880)
- PHYH: red, (biallelic; Refsum disease, MIM# 266500)
- PIEZO2: red, (both monoallelic and biallelic; Marden-Walker syndrome (MIM#248700); Arthrogryposis, distal, type 3 (MIM#114300))
- PIGA: red, (x-linked; Multiple congenital anomalies-hypotonia-seizures syndrome 2, MIM# 300868, MONDO:0010466) PMID:32694024 PMID:24706016
- PIK3CA: red, (monoallelic; PIK3CA related overgrowth spectrum) PMID:33392635 PMID:33639990
- PIK3CD: green, (both monoallelic and biallelic; Immunodeficiency 14B, autosomal recessive, MIM# 619281; Immunodeficiency 14A, autosomal dominant, MIM# 615513) PMID:30911953 PMID:31111319
- PIK3R1: green, (both monoallelic and biallelic; Agammaglobulinemia 7, autosomal recessive, MIM# 	615214; Immunodeficiency 36, MIM#	616005) PMID:31111319 PMID:33401995
- PINK1: red, (both monoallelic and biallelic; Parkinson disease 6, early onset, MIM#605909)
- PJVK: green, (biallelic; Deafness, autosomal recessive 59, MIM# 610220)
- PKD1: amber, (monoallelic; Polycystic kidney disease 1, MIM# 173900)
- PKD2: amber, (monoallelic; Polycystic kidney disease 2, MIM# 613095)
- PKHD1 (PKHD1 ciliary IPT domain containing fibrocystin/polyductin): red, (biallelic; Polycystic kidney disease 4, with or without hepatic disease, MIM# 263200)
- PKLR (pyruvate kinase L/R): green, (biallelic; Pyruvate kinase deficiency, MIM#266200) PMID:32702739
- PKP2: amber, (monoallelic; Arrhythmogenic right ventricular dysplasia 9, MIM# 609040)
- PLA2G6: red, (biallelic; Infantile neuroaxonal dystrophy 1 MIM#256600; Neurodegeneration with brain iron accumulation 2B MIM#610217)
- PLCE1: red, (biallelic; Nephrotic syndrome, type 3, MIM# 610725)
- PLEC (plectin): red, (both monoallelic and biallelic; Epidermolysis bullosa simplex with muscular dystrophy, MIM# 226670; Epidermolysis bullosa simplex with pyloric atresia, MIM# 612138)
- PLG: green, (biallelic; Plasminogen deficiency, type I, MIM# 217090) PMID:29548426 PMID:28795768
- PLN: red, (monoallelic; Cardiomyopathy, familial hypertrophic; Cardiomyopathy, dilated)
- PLOD1: red, (biallelic; Ehlers-Danlos syndrome, kyphoscoliotic type, MIM# 225400)
- PLOD2 (procollagen-lysine,2-oxoglutarate 5-dioxygenase 2): red, (biallelic; Bruck syndrome 2, MIM# 609220)
- PLP1: red, (x-linked; Pelizaeus-Merzbacher disease MIM#312080; Spastic paraplegia 2, X-linked MIM#312920)
- PLPBP: green, (biallelic; Epilepsy, early-onset, vitamin B6-dependent	, MIM#617290) PMID:30668673
- PLS3 (plastin 3): green, (x-linked; Bone mineral density QTL18, osteoporosis - MIM#300910) PMID:32655496 PMID:25209159
- PMM2 (phosphomannomutase 2): red, (biallelic; Congenital disorder of glycosylation, type Ia, MIM# 212065) PMID:30740725 PMID:31636082
- PMP22: red, (monoallelic; Charcot-Marie-Tooth disease, type 1A, MIM# 118220; Charcot-Marie-Tooth disease, type 1E, MIM# 118300)
- PMS2 (PMS1 homolog 2, mismatch repair system component): amber, (biallelic; Mismatch repair cancer syndrome 4, MIM# 619101)
- PNKD: red, (monoallelic; Paroxysmal nonkinesigenic dyskinesia 1, MIM# 118800)
- PNKP: red, (biallelic; Ataxia-oculomotor apraxia 4, MIM#616267; Microcephaly, seizures, and developmental delay, MIM#613402) PMID:27125728 PMID:27066567
- PNP: green, (biallelic; Immunodeficiency due to purine nucleoside phosphorylase deficiency MIM#613179)
- PNPLA1: red, (biallelic; Ichthyosis, autosomal recessive congenital)
- PNPO: green, (biallelic; Pyridoxamine 5'-phosphate oxidase deficiency, MIM# 610090) PMID:34769443 PMID:32888189
- PODXL: red, (monoallelic; Focal and segmental glomerulosclerosis)
- POLE: green, (biallelic; IMAGE-I syndrome, MIM#	618336)
- POLG: red, (both monoallelic and biallelic; Mitochondrial DNA depletion syndrome 4A (Alpers type) MIM#203700; Mitochondrial DNA depletion syndrome 4B (MNGIE type) MIM#613662) PMID:30451971 PMID:21880868
- POLH: red, (biallelic; Xeroderma pigmentosum, variant type, MIM# 278750)
- POMC: green, (biallelic; Obesity, adrenal insufficiency, and red hair due to POMC deficiency MIM#609734)
- POMGNT1: red, (biallelic; Muscular dystrophy-dystroglycanopathy (congenital with brain and eye anomalies, type A, 8 MIM#614830; Muscular dystrophy-dystroglycanopathy (limb-girdle) type C)
- POMT1: red, (biallelic; Muscular dystrophy-dystroglycanopathy (congenital with brain and eye anomalies), type A, 1 236670; Muscular dystrophy-dystroglycanopathy (congenital with mental)
- POMT2: red, (biallelic; Muscular dystrophy-dystroglycanopathy (congenital with brain and eye anomalies), type A, 2 613150; Muscular dystrophy-dystroglycanopathy (congenital with mental)
- POPDC1: red, (monoallelic; Congenital heart disease)
- POR: green, (biallelic; Antley-Bixler syndrome with genital anomalies and disordered steroidogenesis, MIM#201750; Disordered steroidogenesis due to cytochrome P450 oxidoreductase, MIM#)
- PORCN: red, (x-linked; Focal dermal hypoplasia, MIM#305600)
- POU1F1: green, (both monoallelic and biallelic; Pituitary hormone deficiency, combined, 1 MIM# 613038)
- POU3F4: green, (x-linked; Deafness, X-linked 2, MIM#304400)
- POU4F3: red, (monoallelic; Deafness, autosomal dominant 15, MIM# 602459)
- PPIB (peptidylprolyl isomerase B): red, (biallelic; Osteogenesis imperfecta, type IX, MIM# 259440) PMID:19781681 PMID:32392875
- PPOX: green, (biallelic; Variegate porphyria, childhood-onset, MIM# 620483)
- PPT1: red, (biallelic; Ceroid lipofuscinosis, neuronal, 1, MIM# 256730) PMID:21990111
- PQBP1: red, (x-linked; Renpenning syndrome, MIM#309500)
- PRDM16: red, (monoallelic; Left ventricular noncompaction)
- PRDX1: green, (other; Methylmalonic aciduria and homocystinuria, cblC type, digenic MIM#277400)
- PREPL: red, (biallelic; Hypotonia - cystinuria syndrome; Myasthenic syndrome, congenital, 22, MIM#	616224)
- PRF1: green, (biallelic; Haemophagocytic lymphohistiocytosis, familial, 2, MIM#603553)
- PRICKLE1: red, (biallelic; Epilepsy, progressive myoclonic 1B)
- PRKAG2: red, (monoallelic; Cardiomyopathy, hypertrophic; Wolff-Parkinson-White syndrome)
- PRKAR1A: green, (monoallelic; Carney complex, type 1, MIM# 160980)
- PRKCSH: red, (monoallelic; Polycystic liver disease)
- PRKDC: green, (biallelic; Immunodeficiency 26, with or without neurologic abnormalities, MIM#	615966)
- PRKG1: amber, (monoallelic; Aortic aneurysm, familial thoracic 8, MIM#615436)
- PROC: red, (both monoallelic and biallelic; Thrombophilia due to protein C deficiency, autosomal dominant (176860); Thrombophilia due to protein C deficiency, autosomal recessive (612304))
- PRODH: red, (biallelic; Hyperprolinemia, type I)
- PROKR2: red, (both monoallelic and biallelic; Hypogonadotropic hypogonadism 3 with or without anosmia, MIM# 244200)
- PROP1: green, (biallelic; Pituitary hormone deficiency, combined, 2, MIM#262600)
- PROS1 (protein S): red, (both monoallelic and biallelic; Thrombophilia 5 due to protein S deficiency, autosomal dominant, MIM# 612336; Thrombophilia 5 due to protein S deficiency, autosomal recessive, MIM# 614514)
- PRPS1: red, (x-linked; Charcot-Marie-Tooth disease; Arts syndrome)
- PRRX1: red, (monoallelic; Agnathia-otocephaly complex)
- PRX: red, (biallelic; Charcot-Marie-Tooth disease, type 4F, MIM# 614895; Dejerine-Sottas disease, MIM# 145900)
- PSAP: red, (both monoallelic and biallelic; Parkinson disease; Combined SAP deficiency, MIM# 611721)
- PSAT1: red, (biallelic; Phosphoserine aminotransferase deficiency , MIM#	610992; Phosphoserine aminotransferase deficiency)
- PSEN1: red, (monoallelic; Alzheimer disease, type 3)
- PSEN2: red, (monoallelic; Alzheimer disease, type 4)
- PSPH: amber, (biallelic; Phosphoserine phosphatase deficiency, MIM#	614023) PMID:16763900 PMID:26589312
- PSTPIP1: green, (monoallelic; Autoinflammatory syndrome with cytopenia, hyperzincemia, and hypercalprotectinemia, MIMM# 601979; Pyogenic sterile arthritis, pyoderma gangrenosum, and acne, MI)
- PTCH1: green, (monoallelic; Basal cell nevus syndrome, MIM# 109400)
- PTEN: red, (monoallelic; Cowden syndrome 1, MIM# 158350; Macrocephaly/autism syndrome, MIM# 605309)
- PTF1A: green, (biallelic; Pancreatic and cerebellar agenesis, MIM#	609069; Pancreatic agenesis 2, MIM#	615935)
- PTH1R: red, (both monoallelic and biallelic; Failure of tooth eruption, primary MIM#125350; Eiken syndrome MIM#600002)
- PTPN11: red, (monoallelic; Noonan syndrome 1, MIM# 163950)
- PTPRC: green, (biallelic; Severe combined immunodeficiency, T cell-negative, B-cell/natural killer-cell positive MIM# 608971)
- PTPRQ: green, (both monoallelic and biallelic; Deafness, autosomal recessive 84A, MIM# 613391; Deafness, autosomal dominant 73, MIM# 617663)
- PTS: green, (biallelic; Hyperphenylalaninemia, BH4-deficient, A, MIM#261640)
- PYGL: green, (biallelic; Glycogen storage disease VI, MIM# 232700)
- PYGM: red, (both monoallelic and biallelic; McArdle disease, MIM# 232600; Glycogen storage disease, autosomal dominant)
- QDPR: green, (biallelic; Dihydropteridine reductase deficiency, MIM#261630)
- RAB10: red, (monoallelic; Congenital heart disease)
- RAB23: red, (biallelic; Carpenter syndrome (MIM#201000))
- RAB27A: green, (biallelic; Griscelli syndrome, MIM#607624) PMID:32374962 PMID:32107531
- RAB3GAP1: red, (biallelic; Warburg micro syndrome 1, MIM# 600118 Martsolf syndrome 2, MIM# 619420)
- RAB3GAP2: red, (biallelic; Warburg micro syndrome 2, MIM# 614225) PMID:20967465 PMID:23420520
- RAB7A: red, (monoallelic; Charcot-Marie-Tooth disease, type 2B, MIM# 600882)
- RAC2: green, (monoallelic; Immunodeficiency 73B with defective neutrophil chemotaxis and lymphopenia MIM# 618986)
- RAD51B: red, (monoallelic; Breast and/or ovarian cancer)
- RAF1: red, (monoallelic; Noonan syndrome 5, MIM# 611553)
- RAG1: green, (biallelic; Recombinase activating gene 1 deficiency MONDO:0000572)
- RAG2: green, (biallelic; Recombinase activating gene 2 deficiency MONDO:0000573)
- RAI1: red, (monoallelic; Smith-Magenis syndrome (MIM#182290))
- RANGRF: red, (monoallelic; Brugada syndrome)
- RAPSN: green, (biallelic; Myasthenic syndrome, congenital, 11, associated with acetylcholine receptor deficiency (MIM#616326))
- RASA1: red, (monoallelic; Capillary malformation-arteriovenous malformation 1, MIM#608354)
- RASGRP1: green, (biallelic; Immunodeficiency 64 (MIM#618534))
- RB1: green, (monoallelic; Retinoblastoma, MIM# 180200)
- RBM20: amber, (monoallelic; Cardiomyopathy, dilated, 1DD, MIM# 613172 AD)
- RBM8A: red, (biallelic; Thrombocytopenia-absent radius syndrome, MIM# 274000)
- RDX: green, (biallelic; Deafness, autosomal recessive 24, MIM# 611022) PMID:19215054 PMID:22567349
- RECQL4 (RecQ like helicase 4): red, (biallelic; Rothmund-Thomson syndrome, type 2, MIM# 268400)
- RELN: red, (biallelic; Lissencephaly syndrome)
- REN: red, (both monoallelic and biallelic; Renal tubular dysgenesis, MIM# 267430)
- REST: green, (monoallelic; {Wilms tumor 6, susceptibility to}, MIM# 616806) PMID:26551668 PMID:34308104
- RET: green, (monoallelic; Multiple endocrine neoplasia IIB; Multiple endocrine neoplasia IIA)
- RETREG1: red, (biallelic; Neuropathy, hereditary sensory and autonomic, type IIB, MIM# 613115) PMID:31737055 PMID:31596031
- RFWD3: red, (biallelic; Fanconi anaemia, complementation group W, MIM# 	617784)
- RFX5: green, (biallelic; Bare lymphocyte syndrome, type II, complementation group C MIM# 209920; Bare lymphocyte syndrome, type II, complementation group E MIM# 209920)
- RFX6: red, (biallelic; Diabetes, neonatal, with intestinal atresia)
- RFXANK: green, (biallelic; MHC class II deficiency, complementation group B	, MIM#209920)
- RFXAP: green, (biallelic; Bare lymphocyte syndrome, type II, complementation group D MIM# 209920)
- RHAG (Rh associated glycoprotein): red, (biallelic; Rh-deficiency syndrome)
- RMRP: green, (biallelic; Cartilage-hair hypoplasia MIM#250250)
- RNASEH2A: amber, (biallelic; Aicardi-Goutieres syndrome 4, MIM# 610333)
- RNASEH2B: amber, (biallelic; Aicardi-Goutieres syndrome 2, MIM# 610181) PMID:32877590
- RNASEH2C: amber, (biallelic; Aicardi-Goutieres syndrome 3, MIM# 610329) PMID:32877590
- RNPC3: green, (biallelic; Pituitary hormone deficiency, combined or isolated, 7, MIM# 618160) PMID:29866761 PMID:32462814
- ROR2 (ROR family WNT receptor 2): red, (biallelic; Robinow syndrome, autosomal recessive - MIM#268310)
- RPE65: green, (biallelic; Leber congenital amaurosis 2 MIM#204100; Retinitis pigmentosa 20 MIM#613794)
- RPGR: red, (x-linked; Retinitis pigmentosa, X-linked, and sinorespiratory infections, with or without deafness, MIM# 300455)
- RPGRIP1L: red, (biallelic; Joubert syndrome 7, MIM# 611560; Meckel syndrome 5, MIM# 611561)
- RPL11: green, (monoallelic; Diamond-Blackfan anaemia, MIM#612562)
- RPL15: green, (monoallelic; Diamond-Blackfan anaemia 12 , MIM#	615550)
- RPL18: red, (monoallelic; Diamond-Blackfan anaemia 18 , MIM#	618310)
- RPL26: red, (monoallelic; Diamond-Blackfan anaemia 11 , MIM#	614900)
- RPL27: red, (monoallelic; Diamond-Blackfan anaemia 16 , MIM#	617408)
- RPL35: red, (monoallelic; Diamond-Blackfan anaemia 19 , MIM#	618312)
- RPL35A: green, (monoallelic; Diamond-Blackfan anaemia 5, MIM#	612528) PMID:18535205 PMID:32241839
- RPL5: green, (monoallelic; Diamond-Blackfan anaemia, MIM#612561)
- RPS10: green, (monoallelic; Diamond-Blackfan anaemia 9, MIM#	613308)
- RPS15: red, (monoallelic; Diamond-Blackfan anaemia, MONDO:0015253, RPS15-related) PMID:19061985
- RPS15A: red, (monoallelic; Diamond-Blackfan anaemia 20, MIM# 	618313)
- RPS17: green, (monoallelic; Diamond-Blackfan anaemia, MIM#612527)
- RPS19: green, (monoallelic; Diamond-Blackfan anaemia, MIM#105650)
- RPS24: green, (monoallelic; Diamond-Blackfan anaemia, MIM#610629)
- RPS26 (ribosomal protein S26): green, (monoallelic; Diamond-Blackfan anaemia, MM#613309)
- RPS27: red, (monoallelic; Diamond-Blackfan anaemia 17, MIM# 	617409)
- RPS28: red, (monoallelic; Diamond Blackfan anaemia 15 with mandibulofacial dysostosis, MIM#	606164)
- RPS29: red, (monoallelic; Diamond-Blackfan anaemia 13, MIM#	615909)
- RPS6KA3 (ribosomal protein S6 kinase A3): red, (x-linked; Coffin-Lowry syndrome MIM# 303600)
- RPS7: green, (monoallelic; Diamond-Blackfan anaemia 8, MIM#	612563) PMID:19061985 PMID:23718193
- RRM2B: red, (biallelic; Mitochondrial DNA depletion syndrome 8A (encephalomyopathic type with renal tubulopathy) MIM#612075; Mitochondrial DNA depletion syndrome 8B (MNGIE type) MIM#61)
- RS1 (retinoschisin 1): red, (x-linked; Retinoschisis, MIM#312700)
- RSPH4A: red, (biallelic; Ciliary dyskinesia, primary, 11 (MIM#612649))
- RSPH9: red, (biallelic; Ciliary dyskinesia, primary, 12 (MIM#612650))
- RUNX1: green, (monoallelic; Platelet disorder, familial, with associated myeloid malignancy, MIM# 601399)
- RUNX2: red, (monoallelic; Cleidocranial dysplasia MIM#119600; Cleidocranial dysplasia, forme fruste, dental anomalies only MIM#119600)
- RYR1: green, (monoallelic; {Malignant hyperthermia susceptibility 1} MIM#145600)
- RYR2: green, (monoallelic; Arrhythmogenic right ventricular dysplasia 2; Ventricular tachycardia, catecholaminergic polymorphic)
- S1PR2: green, (biallelic; Deafness, autosomal recessive 68, MIM# 610419)
- SACS: red, (biallelic; Spastic ataxia, Charlevoix-Saguenay type MIM#270550)
- SALL1 (spalt like transcription factor 1): red, (monoallelic; Townes-Brocks syndrome 1, MIM#107480)
- SAMD9: green, (monoallelic; MIRAGE syndrome, MIM#	617053) PMID:31306780
- SAMD9L: green, (monoallelic; Ataxia-pancytopenia syndrome, MIM# 159550) PMID:31306780
- SAMHD1: amber, (biallelic; Aicardi-Goutieres syndrome 5, MIM# 612952) PMID:32877590
- SAR1B (secretion associated Ras related GTPase 1B): green, (biallelic; Chylomicron retention disease, MIM# 246700)
- SARS1: red, (biallelic; Neurodevelopmental disorder with microcephaly, ataxia, and seizures MIM#617709)
- SBDS: green, (biallelic; Shwachman-Diamond syndrome, MIM# 260400) PMID:22191555 PMID:20301722
- SC5D: red, (biallelic; Lathosterolosis)
- SCARB2: red, (biallelic; Epilepsy, progressive myoclonic 4, with or without renal failure MIM#254900)
- SCN11A: red, (monoallelic; Neuropathy, hereditary sensory and autonomic, type VII, MIM# 615548)
- SCN1A: red, (monoallelic; Epileptic encephalopathy, early infantile, 6 (Dravet syndrome), MIM#604403; Developmental and epileptic encephalopathy 6B, non-Dravet	, MIM#619317) PMID:20301494
- SCN1B (sodium voltage-gated channel beta subunit 1): red, (monoallelic; Brugada syndrome)
- SCN2A: red, (monoallelic; Developmental and epileptic encephalopathy 11, MIM#	613721)
- SCN2B: red, (monoallelic; Atrial fibrillation)
- SCN3A: red, (monoallelic; Epileptic encephalopathy, early infantile, 62, MIM# 617938) PMID:34081427
- SCN3B: red, (monoallelic; Brugada syndrome)
- SCN4A (sodium voltage-gated channel alpha subunit 4): red, (monoallelic; Hyperkalemic periodic paralysis, type 2, MIM# 170500; Hypokalemic periodic paralysis, type 2)
- SCN4B: red, (monoallelic; Long QT syndrome)
- SCN5A: amber, (monoallelic; Long QT syndrome 3 (MIM#603830); Brugada syndrome 1, MIM# 601144)
- SCN8A: red, (monoallelic; Developmental and epileptic encephalopathy 13, MIM#614558)
- SCNN1A: green, (biallelic; Pseudohypoaldosteronism, type I, MIM# 264350)
- SCNN1B: green, (biallelic; Pseudohypoaldosteronism, type I MIM# 264350)
- SCNN1G: green, (biallelic; Pseudohypoaldosteronism, type I, MIM#	264350)
- SCO1: red, (biallelic; Hepatic failure, early onset, and neurologic disorder)
- SCO2: red, (biallelic; Mitochondrial complex IV deficiency, nuclear type 2, MC4DN2, MIM#604377)
- SCP2: red, (biallelic; Leukoencephalopathy - dystonia - motor neuropathy)
- SDHA: amber, (biallelic; Mitochondrial respiratory chain complex II deficiency, MIM#252011)
- SDHAF2: amber, (monoallelic; Paragangliomas 2, MIM# 601650)
- SDHB: amber, (monoallelic; Hereditary Paraganglioma-Pheochromocytoma Syndromes)
- SDHC: amber, (monoallelic; Hereditary Paraganglioma-Pheochromocytoma Syndromes)
- SDHD: red, (both monoallelic and biallelic; Mitochondrial complex II deficiency, nuclear type 3, MIM# 619167; Paragangliomas 1, with or without deafness, MIM# 168000)
- SEC63: red, (monoallelic; Polycystic liver disease)
- SELENON: red, (biallelic; Myopathy, congenital, with fiber-type disproportion, MIM# 255310)
- SEMA3A: red, (monoallelic; Kallmann syndrome 1)
- SERPINA1: red, (biallelic; Emphysema-cirrhosis, due to AAT deficiency, MIM# 613490)
- SERPINB6: red, (biallelic; Deafness, autosomal recessive)
- SERPINC1: red, (monoallelic; Thrombophilia due to antithrombin III deficiency)
- SERPIND1 (serpin family D member 1): red, (monoallelic; Heparin cofactor 2 deficiency)
- SERPINF1: green, (biallelic; Osteogenesis imperfecta, type VI, MIM# 613982) PMID:28689307
- SERPING1: red, (both monoallelic and biallelic; Angioedema, hereditary, 1 and 2 MIM#106100)
- SERPINH1: green, (biallelic; Osteogenesis imperfecta, type X, MIM#	613848) PMID:29520608 PMID:25510505
- SETBP1: red, (monoallelic; Schinzel-Giedion midface retraction syndrome, MIM# 269150)
- SETX: red, (biallelic; Spinocerebellar ataxia, autosomal recessive 1, 606002)
- SFTPA2: red, (monoallelic; Pulmonary fibrosis, idiopathic)
- SFTPB: red, (biallelic; Surfactant metabolism dysfunction, pulmonary, 1, MIM# 265120)
- SFTPC: red, (monoallelic; Surfactant metabolism dysfunction, pulmonary, 2, MIM# 610913)
- SGCA (sarcoglycan alpha): red, (biallelic; Muscular dystrophy, limb-girdle, autosomal recessive 3 MIM#608099)
- SGCB: red, (biallelic; Muscular dystrophy, limb-girdle, autosomal recessive 4 MIM#604286)
- SGCD: red, (biallelic; Muscular dystrophy, limb-girdle, autosomal recessive 6, MIM# 601287)
- SGCG: red, (biallelic; Muscular dystrophy, limb-girdle, autosomal recessive 5 MIM#253700)
- SGPL1: green, (biallelic; Nephrotic syndrome, type 14 MIM#617575)
- SGSH: amber, (biallelic; Mucopolysaccharidosis type IIIA (Sanfilippo A), MIM# 252900) PMID:31044143
- SH2D1A: green, (x-linked; Lymphoproliferative syndrome, X-linked, 1, MIM# 308240) PMID:20301580
- SH3BP2: red, (monoallelic; Cherubism)
- SH3TC2: red, (biallelic; Charcot-Marie-Tooth disease, type 4C MIM#601596)
- SHANK3: red, (monoallelic; Phelan-McDermid syndrome, MIM# 606232; MONDO:0011652) PMID:17173049 PMID:30842224
- SHH: red, (monoallelic; Holoprosencephaly 3, MIM#142945)
- SHOC2: red, (monoallelic; Noonan-like syndrome with loose anagen hair)
- SI: green, (biallelic; Sucrase-isomaltase deficiency, congenital, MIM#	222900)
- SIL1: red, (biallelic; Marinesco-Sjogren syndrome, MIM#248800)
- SIX1 (SIX homeobox 1): red, (monoallelic; Branchiootic syndrome 3, MIM# 608389)
- SIX2: red, (monoallelic; Renal hypodysplasia)
- SIX3: red, (monoallelic; Holoprosencephaly 2, MIM# 157170)
- SIX5: red, (monoallelic; Branchiootorenal syndrome)
- SKI: red, (monoallelic; Shprintzen-Goldberg syndrome, MIM#182212)
- SKIC3: red, (biallelic; Trichohepatoenteric syndrome 1, MIM#222470) PMID:29527791 PMID:29334452
- SLC11A2: red, (biallelic; Anemia, hypochromic microcytic)
- SLC12A1: green, (biallelic; Bartter syndrome, type 1, MIM# 601678)
- SLC12A3: red, (biallelic; Gitelman syndrome, MIM# 263800)
- SLC12A5: red, (monoallelic; Febrile seizures)
- SLC12A6: red, (biallelic; Agenesis of the corpus callosum with peripheral neuropathy, MIM#21800)
- SLC13A5: red, (biallelic; Developmental and epileptic encephalopathy 25, with amelogenesis imperfecta MIM#615905) PMID:29895383
- SLC16A1: amber, (both monoallelic and biallelic; Hyperinsulinemic hypoglycemia, familial, 7, MIM#	610021; Monocarboxylate transporter 1 deficiency) PMID:20301549
- SLC16A12: red, (monoallelic; Cataract, juvenile with microcornea and renal glucosuria)
- SLC16A2: amber, (x-linked; Allan-Herndon-Dudley syndrome, MIM# 300523)
- SLC17A5: red, (biallelic; Sialic acid storage disorder, infantile, MIM# 269920)
- SLC18A2: green, (biallelic; Parkinsonism-dystonia, infantile, 2, MIM# 	618049)
- SLC18A3: green, (biallelic; Myasthenic syndrome, congenital, 21, presynaptic, MIM#	617239) PMID:20301347
- SLC19A2: green, (biallelic; Thiamine-responsive megaloblastic anemia syndrome, MIM# 249270) PMID:20301459
- SLC19A3: green, (biallelic; Thiamine metabolism dysfunction syndrome 2 (biotin- or thiamine-responsive encephalopathy type 2), MIM# 607483) PMID:24260777
- SLC1A3: red, (monoallelic; Episodic ataxia, type 6 MIM#612656)
- SLC22A5: green, (biallelic; Carnitine deficiency, systemic primary, MIM# 212140, MONDO:0008919) PMID:22420015
- SLC25A1: amber, (biallelic; Combined D-2- and L-2-hydroxyglutaric aciduria MIM#: 615182, MONDO:0014072; Myasthenic syndrome, congenital, 23, presynaptic, MIM#618197, MONDO:0032596) PMID:20301347
- SLC25A12 (solute carrier family 25 member 12): red, (biallelic; Hypomyelination, global cerebral)
- SLC25A13: green, (biallelic; Citrullinemia, type II, neonatal-onset, MIM# 605814) PMID:20301360
- SLC25A15: green, (biallelic; Hyperornithinemia-hyperammonemia-homocitrullinemia syndrome, MIM#238970) PMID:22649802
- SLC25A19: green, (biallelic; Thiamine metabolism dysfunction syndrome 4 (progressive polyneuropathy type), MIM#613710) PMID:31095747
- SLC25A20: green, (biallelic; Carnitine-acylcarnitine translocase deficiency, MIM#212138) PMID:33085788 PMID:32885845
- SLC25A22: red, (biallelic; Early myoclonic encephalopathy)
- SLC25A38: green, (biallelic; Anemia, sideroblastic, 2, pyridoxine-refractory, MIM# 205950)
- SLC25A4: red, (both monoallelic and biallelic; Mitochondrial DNA depletion syndrome 12A (cardiomyopathic type) AD, MIM#617184; Mitochondrial DNA depletion syndrome 12B (cardiomyopathic type) AR, MIM#615418)
- SLC26A2: red, (biallelic; Achondrogenesis 1B, MIM#600972)
- SLC26A3: green, (biallelic; Diarrhoea 1, secretory chloride, congenital, MIM# 214700)
- SLC26A4: green, (biallelic; Deafness, autosomal recessive 4, with enlarged vestibular aqueduct 600791; Pendred syndrome 274600) PMID:20301640
- SLC26A7: green, (biallelic; Congenital hypothyroidism, MONDO:0018612, SLC26A7-related) PMID:34780050 PMID:32486989
- SLC27A4: red, (biallelic; Ichthyosis prematurity syndrome, MIM#608649) PMID:20301593
- SLC27A5: red, (biallelic; Bile acid amidation defect)
- SLC2A1: green, (both monoallelic and biallelic; GLUT1 deficiency syndrome 2, childhood onset, 612126; {Epilepsy, idiopathic generalized, susceptibility to, 12}, MIM#614847)
- SLC2A10: red, (biallelic; Arterial tortuosity syndrome MIM#208050)
- SLC30A10: green, (biallelic; Hypermanganesemia with dystonia 1, MIM# 613280) PMID:31089831
- SLC33A1: red, (monoallelic; Spastic paraplegia, autosomal dominant; Congenital cataracts, hearing loss and low serum copper and ceruloplasmin)
- SLC34A2: red, (biallelic; Pulmonary alveolar microlithiasis, MIM# 265100)
- SLC34A3: green, (biallelic; Hypophosphatemic rickets with hypercalciuria, MIM#241530)
- SLC35A1: red, (biallelic; CDG syndrome type IIf)
- SLC35A2: green, (x-linked; Congenital disorder of glycosylation, type IIm, MIM #300896) PMID:32103184
- SLC35C1: amber, (biallelic; Congenital disorder of glycosylation, type IIc, MIM# 266265, MONDO:0009953) PMID:29702557

Panel: Genomic newborn screening: BabyScreen+
This panel has been curated for use by the BabyScreen+ newborn screening project. Criteria used in condition selection: -Analytical validity:the variant spectrum is currently reliably detectable by accredited WGS pipelines. -Clinical validity: the gene-disease relationship is well established (generally corresponding to Strong/Definitive by ClinGen criteria) -Disease onset: exclusively or predominantly in childhood (<5 years) -Disease severity: causing significant morbidity or mortality -Diseases with an effective treatment available that alters the natural history of disease (e.g. medication, dietary supplement, enzyme replacement therapy, transplantation, gene therapy) Desirable: non-genetic confirmatory testing available Sources used in the development of this panel: gene lists developed by BabySeq, NC-Nexus, BeginNGS, BabyBeyond, Acute Care Additional Paediatric Findings, Guardian, Generation Study; additional resources rx-genes (PMID 33350578), TreatableID app (PMID 33845862), ClinGen Pediatric Actionability consensus assertions (definitive, strong and moderate; December 2022). Version 1.0 of the panel was used in the BabyScreen+ study (PMID 38275146, 41068466)
Parent terms: is a Screening
